Organism: Candida albicans SC5314
Source: Candida Genome Database phenotype annotations

Genes whose perturbation gives this phenotype (1):
- MCA1 (Ca(2+)-dependent cysteine protease): null, homozygous diploid, classical genetics, better survival in AmpB plus lysine PMID:26711896

Phenotype: resistance to chemicals: increased (lysine)
Parent terms: is a resistance to chemicals: increased
